PFOCR Pathway Figure Associations 2024
Organism: Homo sapiens
Source: Harmonizome
Sets of genes/proteins extracted from pathway figures in research publications using optical character recognition, updated for 2024

PMC10041467__F11: ABCA1, SLC10A4
  Pathological Effects of Circulating Hydrophobic Bile Acids in Alzheimer’s Disease (Pathway Figure Optical Character Recognition, )
PMC2570554__F4: BAD, CBL, HBEGF, HGF, SRC
  Anti-apoptotic mechanism of survival and growth of serum-starved 5637 human bladder carcinoma cells (Pathway Figure Optical Character Recognition, )
PMC10312162__F4: ACE, F2, MALL
  Changes in the metabolic pathways of young and old leaves in the two soybean ecotypes (Pathway Figure Optical Character Recognition, )
PMC199181__F2: CD4, FADD, TRAF2
  Proposed mechanisms of NFKB activation in HIV-1-infected cells (Pathway Figure Optical Character Recognition, )
PMC3035679__F3: ABCA1, CYP27A1, DHCR7
  Human inherited and mouse experimental defects in the cholesterol biosynthesis pathway that cause myelin disorders (Pathway Figure Optical Character Recognition, )
PMC2696130__F4: ADO, ASL, CFTR
  Liquid Movement Across the Surface Epithelium of Large Airways (Pathway Figure Optical Character Recognition, )
PMC1383482__F1: BAX, BID, FADD, TNF, TRADD
  Tumor Necrosis Factor by Microbial Pathogens (Pathway Figure Optical Character Recognition, )
PMC10520786__F3: BAX, MT-CO2, KEAP1
  Nrf2 modulates inflammation and apoptosis (Pathway Figure Optical Character Recognition, )
PMC10040598__F1: GRB2, IRS1, MTOR, PDK1
  The inflammasome in insulin resistance and type 2 diabetes mellitus (Pathway Figure Optical Character Recognition, )
PMC2643336__F3: FOXP3, SMAD3, STAT3
  From the diet to the nucleus: Vitamin A and TGFB join efforts at the mucosal interface of the intestine (Pathway Figure Optical Character Recognition, )
PMC2464747__F1: AR, RAF1
  Molecular mechanisms of androgen action (Pathway Figure Optical Character Recognition, )
PMC10840523__F1: S1PR1, S1PR2, S1PR3, S1PR4, S1PR5
  Therapeutic Potential of Fingolimod in Diabetes Mellitus and Its Chronic Complications (Pathway Figure Optical Character Recognition, )
PMC3129516__F2: NAMPT, SIRT3, SOD2, TRPM2
  SIRT3 and Cancer: Tumor Promoter or Suppressor? (Pathway Figure Optical Character Recognition, )
PMC10531837__F2: APC, BRAF, GSK3B, NF1, PTEN
  Exploring the Complex and Multifaceted Interplay between Melanoma Cells and the Tumor Microenvironment (Pathway Figure Optical Character Recognition, )
PMC10308667__F1: APC, CTNNB1, GSK3B, RAC1, RHOA, ROR2
  Comprehensive insight into the correlation between ncRNAs and the Wnt/Beta-catenin signalling pathway in gastric cancer pathogenesis (Pathway Figure Optical Character Recognition, )
PMC10706788__F11: LAP3, PEPB, PEPD
  Pathway of glutathione metabolism by EHP in the early stages of infection (Pathway Figure Optical Character Recognition, )
PMC10755684__F2: CSF1, CSF3, NTS
  Neuroinflammation in the transition of acute to chronic pain and the opioid-induced hyperalgesia and tolerance (Pathway Figure Optical Character Recognition, )
PMC3175442__F2: GPI, RPE, RPIA, TKT
  Map of pentose phosphate pathway (Genego Metacore) overlapped with quantile-normalized estimations of protein abundance (Pathway Figure Optical Character Recognition, )
PMC10215085__F9: GPI, HCN2, HCN4, PFKL
  Hypothetical molecular mechanism model was developed for the influence of starch on the growth and proliferation of B (Pathway Figure Optical Character Recognition, )
PMC1287992__F6: CCND1, CDH5
  Induction of cell death by NO-ASA (Pathway Figure Optical Character Recognition, )
PMC2045624__F1: CD1D, CD28, CD4, CD40, CD80, CD86
  OX40 signaling directly triggers the antitumor effects of NKT cells (Pathway Figure Optical Character Recognition, )
PMC2633299__F11: MT-CO1, PGF, PLCB1, TEP1
  UVB light upregulates prostaglandin synthases and prostaglandin receptors in mouse keratinocytes (Pathway Figure Optical Character Recognition, )
PMC2173020__F1: BAX, SRC, SYK
  Cross-talk between growth factors and integrins in endothelial cells (Pathway Figure Optical Character Recognition, )
PMC2678071__F1: LIF, LIFR, OSM, SOCS3
  Graphical representation of the gp130/JAK/STAT pathway (Pathway Figure Optical Character Recognition, )
PMC10608541__F13: DGAT1, DGAT2, FAS, KLHL27
  Pathways and localization of astaxanthin biosynthesis and esterification in Haematococcus algae (Pathway Figure Optical Character Recognition, )
PMC10705753__F3: ARG1, CD36, FABP4, PPARG, SEMA6D, TNF
  Illustration of the mTOR–Sema6D–PPARG signaling pathway in controlling macrophage polarization toward anti-inflammatory (antitumorigenic) phenotype M2 via regulation of fatty acid uptake and metabolic reprogramming (Pathway Figure Optical Character Recognition, )
PMC10728021__F5: ATM, ATR, CDK1, RPA2, WEE1
  Proposed combination treatment strategy to tackle p53‐mutant esophageal squamous cell carcinoma (ESCC) tumors with a WEE1 inhibitor (Pathway Figure Optical Character Recognition, )
PMC2947752__F7: GATA4, GATA6, PDGFRA
  The role of PDGF signaling in the PrE lineage of the mouse blastocyst (Pathway Figure Optical Character Recognition, )
PMC11216096__F1: APC, CDH1, CTNNB1, RAC1, RHOA, UNK
  Wnt signaling in gastric cancer: current progress and future prospects (Pathway Figure Optical Character Recognition, )
PMC3104248__F2: PDK1, RHEB, STRADA
  Genetic mutations of signaling molecules implicated in mTOR pathway (red Xs) (Pathway Figure Optical Character Recognition, )
